# PMC2480606__F1

Organism: Homo sapiens
Source: Harmonizome dataset PFOCR Pathway Figure Associations 2023
Set type: pathway

An outline of major signaling pathways leading to NFKB activation (Pathway Figure Optical Character Recognition, )

Genes (12):
ATM, BCL10, BCL3, LTBR, MALT1, MYD88, RELB, TAB1, TAB2, TRADD, TRAF2, TRAF6

Study: PMC2480606
Link: https://pfocr.wikipathways.org/figures/PMC2480606__F1.html
